microRNA set: BICRA
Species: Homo sapiens
Database: miEAA, miRTarBase mature

microRNAs (15):
- hsa-miR-6780b-5p
- hsa-miR-3923
- hsa-miR-3191-3p
- hsa-miR-6818-3p
- hsa-miR-600
- hsa-miR-200b-5p
- hsa-miR-4271
- hsa-miR-4747-5p
- hsa-miR-4725-3p
- hsa-miR-200a-5p
- hsa-miR-193b-3p
- hsa-miR-5196-5p
- hsa-miR-92b-5p
- hsa-miR-582-5p
- hsa-miR-3202
